# regulation of cytochrome-c oxidase activity (GO:1904959)

Organism: Mus musculus
Source: miEAA, GO Annotations indirect mature

microRNAs (37):
- mmu-miR-34a-5p
- mmu-miR-1195
- mmu-miR-692
- mmu-miR-449b
- mmu-miR-466f-3p
- mmu-miR-139-5p
- mmu-miR-466c-3p
- mmu-miR-466p-3p
- mmu-miR-466b-3p
- mmu-miR-449a-5p
- mmu-miR-124-3p
- mmu-miR-5135
- mmu-miR-1897-5p
- mmu-miR-3057-5p
- mmu-miR-323-5p
- mmu-miR-449c-5p
- mmu-miR-34b-5p
- mmu-miR-139-3p
- mmu-miR-466m-3p
- mmu-miR-129-5p
- mmu-miR-665-3p
- mmu-miR-466o-3p
- mmu-miR-3110-5p
- mmu-miR-759
- mmu-miR-3089-5p
- mmu-miR-132-3p
- mmu-miR-212-3p
- mmu-miR-5125
- mmu-miR-3102-5p
- mmu-miR-709
- mmu-miR-1b-5p
- mmu-miR-15a-5p
- mmu-miR-804
- mmu-miR-5107-5p
- mmu-miR-1199-5p
- mmu-miR-298-5p
- mmu-miR-34c-5p
